adipose tissue development
Canis lupus familiaris, Gene Ontology annotations

The process whose specific outcome is the progression of adipose tissue over time, from its formation to the mature structure. Adipose tissue is specialized tissue that is used to store fat.

Identifier: GO:0060612
Parent terms: is a connective tissue development; part of animal organ development
Child terms with annotated genes: fat pad development (1)
Aspect: biological process
Evidence codes: IBA biological aspect of ancestor; IEA electronic annotation; ISS sequence or structural similarity

Genes annotated directly (2):
- ARID5B (AT-rich interaction domain 5B): involved in, IEA; ISS
- GPR82 (G protein-coupled receptor 82): involved in, IBA

Genes annotated directly: involved in, IEA (7):
SH3PXD2B, HRAS, RASAL2, ZNF516, PAXIP1, SPTLC2, LRP5

Further genes annotated to more specific terms (1):
DGAT2
